syndromic X-linked intellectual disability type 10
Rattus norvegicus, Rat Genome Database disease ontology annotations

A syndromic X-linked intellectual disability characterized by mild intellectual deficit associated with choreoathetosis and abnormal behaviour that has material basis in mutation in the HSD17B10 gene on chromosome Xp11.22.

Identifier: DOID:0060810
Synonyms: 17beta-hydroxysteroid dehydrogenase type 10 deficiency; 17-Beta-Hydroxysteroid Dehydrogenase X Deficiency; 2-Methyl-3-Hydroxybutyric Aciduria; 2-Methyl-3-Hydroxybutyryl-CoA Dehydrogenase Deficiency; 3-Hydroxy-2-Methylbutyryl-CoA Dehydrogenase Deficiency; 3-Hydroxyacyl-CoA Dehydrogenase II Deficiency
Parent terms: is a syndromic X-linked intellectual disability; is a lipid metabolism disorder; is a Dyskinesias
Evidence codes: ISO sequence orthology

Genes annotated directly (1):
- Hsd17b10 (hydroxysteroid (17-beta) dehydrogenase 10): ISO from OMIM; ISO from ClinVar PMID:12696021; ISO from CTD PMID:25526675
